GOBP_REGULATION_OF_INTESTINAL_ABSORPTION
Homo sapiens, MSigDB 2026.2.Hs, GO biological process

regulation of intestinal absorption

Exact source: GO:1904478

Members (11):
CLDN2 LPCAT3 HAMP SOAT2 CLDN15 ABCG8 EPB41 PRAP1 ABCG5 ENPP7 CYP8B1
